Organism: Homo sapiens
Source: Probes & Drugs

Targets (8):
- SCN2A (sodium voltage-gated channel alpha subunit 2): cellular pActivity 5.71
- SCN1B (sodium voltage-gated channel beta subunit 1): cellular pActivity 7.64
- SCN2B (sodium voltage-gated channel beta subunit 2): cellular pActivity 7.64
- SCN9A (sodium voltage-gated channel alpha subunit 9): inhibitor; biochemical pActivity 7.61; cellular pActivity 7.64
- CYP3A4 (cytochrome P450 family 3 subfamily A member 4): biochemical pActivity 5.06
- SCN5A (sodium voltage-gated channel alpha subunit 5): cellular pActivity 4.03
- SCN8A (sodium voltage-gated channel alpha subunit 8): cellular pActivity 6.32
- CYP2C9 (cytochrome P450 family 2 subfamily C member 9): biochemical pActivity 5.31

Compound: DS-1971a
